Organism: Rattus norvegicus
Source: SMPDB, Enrichment Map gene sets
Note: members projected from human orthologs

Genes (29):
Slc1a4 Sdhb Got2 Cs Suclg2 Fh Slc1a5 Aco2 Sdhc Dlst Dlat Sdha Idh3b Dhtkd1 Pdhb Slc38a5 Acly Idh3a Mpc1 Dld Idh3g Idh2 Sdhd Slc16a1 Pc
Gls2 Glud1 Suclg1 Slc7a7

Pathway: Glutaminolysis and Cancer
Identifier: SMP0002298
